Organism: Homo sapiens
Source: DSigDB
Evidence: text mining of abstracts

Genes named with it (11):
- PPIP5K1 (diphosphoinositol pentakisphosphate kinase 1): PMID 22405289, 24159316, 23483042, 21644067, 23522081, 23664580
- SLC7A1 (solute carrier family 7 member 1): PMID 23408135, 24139722, 22441276, 20734887, 23303255, 24675696
- SUMF2 (sulfatase modifying factor 2): PMID 24968034, 21463711, 21873957, 24069597, 22770517, 24399386
- NHS (NHS actin remodeling regulator): PMID 20833586, 21646994, 23959704, 21798969, 21292720
- SERPINB3 (serpin family B member 3): PMID 24085694, 21615900, 23521926, 24968034, 20479198, 21636525
- ST8: PMID 22474221, 21407807, 22831840, 19681959, 22713430, 19912611
- SLC9A6 (solute carrier family 9 member A6): PMID 21257279, 23390282, 23499303, 23809903, 19878612, 23260385
- DENND2B (DENN domain containing 2B): PMID 21393157, 22229826, 21407807, 22770517, 24139722, 24663818
- KSR1 (kinase suppressor of ras 1): PMID 22434981, 22716026, 23585877, 24782909, 24131819, 25068235
- RB1CC1 (RB1 inducible coiled-coil 1): PMID 24846009, 21106787, 24799330, 22245403, 22291948, 21093604
- SERPINF2 (serpin family F member 2): PMID 22448723, 21644067, 22752908, 21483574, 24708843, 22781318

Compound: METHICILLIN SODIUM
